sensitive to ammonium
Schizosaccharomyces pombe, PomBase single-locus phenotype annotations

A phenotype observed in the vegetative growth phase of the life cycle in which cells show increased sensitivity to ammonium. Cells stop growing (and may die) at a concentration of ammonium that allows wild type cells to grow.

Identifier: FYPO:0002988
Synonyms: hypersensitive to ammonium; sensitive to ammonium during vegetative growth
Parent terms: is a increased sensitivity to chemical during vegetative growth

Genes whose perturbation gives this phenotype (7):
- sib1 (ferrichrome synthetase Sib1): sib1delta (deletion, cell growth assay) PMID:36302945
- arg4 (arginine specific carbamoyl-phosphate synthase Arg4): arg4delta (deletion, cell growth assay) PMID:22992726
- leu1 (3-isopropylmalate dehydrogenase): leu1-32 (amino_acid_mutation, Not assayed or wild type, cell growth assay) PMID:22992726; leu1-32 (amino_acid_mutation, Not assayed or wild type, cell growth assay) PMID:36302945
- his2 (histidinol dehydrogenase His2): his2delta (deletion, cell growth assay) PMID:22992726
- pha2 (prephenate dehydratase Pha2): pha2delta (deletion, cell growth assay) PMID:22992726
- ura4 (orotidine 5'-phosphate decarboxylase Ura4): ura4delta (deletion, cell growth assay) PMID:22992726
- eca39 (branched chain amino acid aminotransferase Eca39): eca39delta (deletion, cell growth assay) PMID:22992726
